Organism: Homo sapiens
Source: Gene Ontology annotations
Aspect: biological process
Evidence codes: IMP mutant phenotype

Genes annotated directly (1):
- VCL (vinculin): involved in, IMP (occurs in lung endothelial cell) PMID:26923917

Further genes annotated to more specific terms (1):
DSG3

GO term: regulation of protein localization to adherens junction
Any process that modulates the frequency, rate or extent of protein localization to adherens junction. An adherens junction is a cell-cell junction composed of the epithelial cadherin-catenin complex at which the cytoplasmic face of the plasma membrane is attached to actin filaments.
Identifier: GO:1904702
Synonyms: regulation of protein localisation in cell-cell adherens junction; regulation of protein localisation to cell-cell adherens junction; regulation of protein localization in cell-cell adherens junction
Parent terms: is a regulation of protein localization to cell-cell junction
Regulates: regulates protein localization to adherens junction
Child terms with annotated genes: positive regulation of protein localization to adherens junction (1)
